Organism: Homo sapiens
Source: miEAA, miRWalk GO mature

microRNAs (12):
- hsa-let-7b-5p
- hsa-miR-10a-5p
- hsa-miR-124-3p
- hsa-miR-155-5p
- hsa-miR-16-5p
- hsa-miR-21-5p
- hsa-miR-30a-5p
- hsa-miR-365a-3p
- hsa-miR-455-3p
- hsa-miR-615-3p
- hsa-miR-769-3p
- hsa-miR-92a-3p

microRNA set: GO0032549 ribonucleoside binding
